Organism: Homo sapiens
Source: ChEA3, ARCHS4 co-expression library
Content: the 300 genes whose expression follows the factor's most closely across public RNA-seq samples

Co-expressed genes (300):
ZNF43, U2AF2, CNN2P8, UPF1, SZRD1, ATXN7L3, HNRNPL, NOP9, MINK1, ISY1-RAB43, APH1A, PPP1R9B, ASNSP3, PRPF19, EFCAB3, CCDC90B, NACC1, PRRC2A, ARF3, HNRNPUL1, NFE2L1, RAB35, GANAB, TRIM73, RAD23B,
INPPL1, CHMP4B, BAG6, TAOK2, EIF4G1, PPP6R1, LRRC59, RAB1B, MOGS, HDGF, STMN1, GNB1, TRAF7, CENPB, ZNF738, AKT1, PBX2, YKT6, WDR1, ZNF891, TUBA1A, DRC8, GNB2, ZNF713, FAM120A,
HCAR1, TCF23, SBF1, BLTP2, TLN1, SH3BP5L, KDM5C, PRKCSH, DNAJC5, EEF2, CAPNS1, NUCB1, SUPT6H, INTS1, RNFT2, ZDHHC5, MGAT4B, ARHGDIA, FLII, NREP, MYH9, PRKACA, CTDNEP1, FBRS, SDF4,
ZBTB8B, PTPA, PCNX3, RAB5C, MTA2, PLEKHM2, CXADR, CLUH, ANAPC2, SOX11, LAMP1, PPP3R1, ZNF286A, ABHD1, MAZ, PKD1L2, FAM221A, TMEM259, UBE2Z, TLE5, FAM227A, TMEM266, MTPN, ZNF598, NELFB,
SNRNP70, ZNF829, GRINA, SMARCD2, TMEM105, ERF, CIC, INSL6, HDAC2, ZBTB7B, DVL1, ZNF471, SMG5, CSNK1G2, P4HB, SEC61A1, HDLBP, FZD3, IRAK1, SF1, LASP1, TMSB15A, HNRNPUL2-BSCL2, MFN2, PRDM5,
OR7D2, SCAF1, FOXL2NB, CLHC1, CDC42BPB, ZNF716, ZDHHC15, ZNF626, FAM168B, ZNF674, ZNF826P, OGFR, PKN1, SLC22A25, EHBP1L1, PES1, MLLT11, TRIM13, ZNF793, SPATA6L, NEURL4, LRRC49, PKM, CHPF2, IZUMO2,
SART1, ELOVL6, SENP3, SANBR, IFT81, TMSB15B, EIF3B, ANXA6, ANKRD52, ARHGEF2, SEPTIN9, SLC4A2, RAPGEF1, WNK3, CARM1, ZBTB3, CANT1, SPAG16, ZNF253, IRAK1BP1, RPS6KA4, ZNF382, SCRIB, ZC3H7B, SBNO2,
SSBP2, EIF4H, SEC16A, TRIM28, PCDHA9, YBX1, RANBP17, GPR107, GATAD2A, PAAF1, ZNF675, MARK2, MAPKAPK2, USP5, MAP1B, DRAXIN, DAZAP1, HIRA, CA5A, LRP10, PNPLA6, ZNF677, SF3A1, GLYR1, NOMO2,
ZNF665, KCTD19, THAP6, PRR19, CPSF7, PPP5D1P, ZNF814, TFE3, ZNF865, ELF4, NPFFR1, MSN, UBE2Q2P2, ACTN4, BCL9L, UBE2Q1, LINC02210, IPO5P1, ORC4, ZNF286B, TRIM25, ZNF774, CLPTM1, PPP1R12C, GSTA4,
TMEM68, ATP1A1, CERS2, PCDHA10, MPRIP, CHD7, BAZ2B, ACIN1, CCNB3P1, EFCAB6, VARS1, CLPTM1L, SRP9, ENAH, SRRM2, SKI, DNM2, TPD52L2, FAM228B, OLA1P3, FER1L5, TATDN2, FLNA, AKT1S1, PIEZO1,
ATP1A4, DCAF15, ARHGEF11, FBXL19, GRK2, TTC3, ZNF486, GLB1L3, SP1, GSK3A, CSK, RXRA, RPL23AP42, GCN1, INO80E, ZNF568, ATN1, ABHD17A, STRN4, ZMIZ2, MRPS17P1, KIR3DX1, ZNF431, WSB1, TBC1D9B,
ANXA11, KLF16, ESRRA, PACRGL, MAP3K13, ZNF99, PRR12, PSMD3, UBE2M, RO60, ZSCAN30, CLCN7, ERGIC1, KIF1C, CYP27C1, SND1, ZBTB8A, ZNF320, CCDC30, MORN3, PATE4, CRYZL1, TMEM67, ASPA, ZNF321P

Transcription factor: ZNF69 (zinc finger protein 69)
